Gene list: PMC2674747__F1
Species: Homo sapiens
Database: Harmonizome dataset PFOCR Pathway Figure Associations 2024
Description: Illustration of differences in the expression of genes for early steps of sphingolipid metabolism using a KEGG-based microarray analysis tool (GenMapp v2.1) that has been modified to display this pathway more completely (www.sphingomap.org) (Pathway Figure Optical Character Recognition, )
Study: PMC2674747
Link: https://pfocr.wikipathways.org/figures/PMC2674747__F1.html
Set type: pathway
Association: protein-pathway associations extracted from figures in published literature
Measurement: association by literature curation

Genes (13):
CERS2, ASAH2, ASAH1, CERS4, CERS3, CERS5, SPHK2, SPHK1, CERK, GAL3ST1, B4GALT6, SGPP2, CERS1
